Organism: Homo sapiens
Source: Gene Ontology annotations
Aspect: molecular function
Evidence codes: IDA direct assay; IEA electronic annotation; ISS sequence or structural similarity

Genes annotated directly (1):
- DDC: enables, IDA (has input 5-hydroxy-L-tryptophan zwitterion; has output serotonin(1+)) PMID:16338639; ISS; IEA

GO term: 5-hydroxy-L-tryptophan decarboxylase activity
Catalysis of the reaction: 5-hydroxy-L-tryptophan + H+ = CO2 + serotonin.
Identifier: GO:0036467
Parent terms: is a aromatic-L-amino-acid decarboxylase activity
